Organism: Homo sapiens
Source: miEAA, miRWalk GO mature

microRNAs (3):
- hsa-miR-21-5p
- hsa-miR-204-5p
- hsa-miR-335-5p

microRNA set: GO0045833 negative regulation of lipid metabolic process
